Organism: Homo sapiens
Source: ChEA3 tissue library, innate immunity
Content: genes co-expressed with the factor in samples of this tissue

Co-expressed genes (300):
RAX2, CEP164P1, MTRNR2L2, ZNF776, ZNF286B, DRC3, XX-CR54.1, FUNDC2P4, RP4-800G7.2, RP11-64D22.1, DNAH6, RGR, PTPRQ, RP1-261D10.1, TM4SF20, RPUSD2, PSMD10P2, UGT8, ZNF345, SPPL2B, CLK4, RP11-766F14.2, TLL1, RP11-697E2.7, GDPD4,
ART3, BEND4, BSND, PABPC4L, LGSN, RP11-526D8.7, CWF19L2, ZNF460, BRAP, HTR1D, NPAP1P2, RP5-961K14.2, RP11-209M4.1, RP11-29H23.5, KRT19P2, ACADL, IL9RP3, RP11-462D18.2, RP4-814D15.2, PRORSD1P, SLC26A7, AC093162.5, FAM74A4, SLC52A3, ST8SIA5,
PAX6, ZMYM5, SSX3, NME9, EIF3EP2, UGT2A1, KCNJ14, MATN1, LYG2, HSPB9, RP11-624J6.2, XRCC6P2, CDKL3, WASHC2EP, RP11-266I3.1, RP11-532L16.1, RP11-23J9.6, PPP1R26P1, TPTE2, ZNF594, RPS3AP34, DR1, H3C6, GFRAL, VN1R2,
FOXD4L4, RTP1, ALG1L6P, RP11-404K5.2, RP11-694O4.1, ANKRD18CP, MTATP6P27, CPSF6, OR2K2, RP1-151B14.9, SRP72P2, CDC7, DEFB122, TAF7, AP004289.1, CTD-2026G22.1, ISCA1P2, TSACC, PGAM1P7, CILP, AC105342.1, RSL24D1P11, RP11-54I5.1, SPATA31D4, LDHAL6EP,
RP5-1009N12.1, AC006366.3, CTB-25J19.1, KRTAP9-1, MTCO1P17, RP11-1079K10.1, ELOBP4, MAS1LP1, RP11-536C10.20, RBMY2AP, RBMY2CP, RBMY2DP, SPATA31D1, RP6-22P16.1, GRXCR1, AC016561.1, GRAMD4P7, CH17-13I23.1, SAR1AP3, RPL7P56, A1CF, RP11-440D17.6, CH507-210P18.3, RP11-216M21.4, RBMY2BP,
SLC9B1P4, KRT35, TMPRSS11GP, DPRX, FREM3, PDE6C, COPS5P1, CNTNAP3P5, NFX1, RP11-294C11.2, LDHAL6CP, OR7E111P, FRG2KP, NHP2P1, L3MBTL2, FRG2C, CFL1P6, TRAF5, RPL12P42, TCP11L2, TCP11, SYCP3, SIGLECL1, CTC-448F2.6, TYR,
ZNF214, ZNF451, DSG4, ATP12A, RP11-390P2.2, SCML2P2, ZNF578, RP11-266L9.6, NBPF7P, DCDC2B, CHCHD2P9, LETM1P2, GOLGA8VP, DEDD, SMCO1, SNTN, RP11-564A8.4, ZBTB20, INTS7, TPTE, PGAM2, CPN2, FAM110C, ANGPTL3, TPRXL,
GRK7, OR11H13P, RP11-212D19.4, RP11-403I13.4, HNRNPA3P11, R3HDML, AC003006.7, SLC5A11, DNAJA1P5, CEP44, RP11-350E12.5, RP11-1109M24.13, DBIL5P2, HIGD1B, RPS26P56, BBS10, TMEM179, ZNF780B, CFAP65, BFSP2, RPSAP14, TCF3P1, PCDH9, SDCBPP1, RBAK,
NOC2LP1, EPS15P1, TLK2P1, IARS2P1, ANKFN1, KRTAP5-11, IL33R, ZNF572, PCDHA9, RPS3AP41, HMGB1P16, RP11-236P24.1, HMGB1P7, RP11-1060J15.3, RP11-142L1.3, OR11H12, CCDC187, FAM90A16, RNF17, FAM90A18, FAM90A19, FAM90A9, EEF1DP6, WASHC2FP, OR2AO1P,
SRMP2, CTD-2643K12.1, MROH2B, SHLD2P2, CH17-60O17.7, PCGF7P, TAS2R30, RPL13AP6, ALG11, RPL36AP13, ARGFXP1, GOLGA6L7, FAM30B, RP11-1084A12.1, SOSTDC1, RNF43, XBP1P1, FOXJ1, RP11-677M14.6, RP11-347J14.4, ATF1, RP11-480N24.4, DGCR5, SV2C, NBEAP1,
NOC2LP2, ZNF630, TYW1, SMIM31, DNAJC19P5, RPS6P7, TMPRSS15, ARHGAP42P4, NMD3P1, RP11-151H2.3, DAO, SPTB, DDHD1, BTN3A1, MGME1, DDX50P1, AGAP4, RPL32P26, PLA2G10, SCAPER, CIART, RP11-383F6.1, IAPP, FUT3, OTP,
SHBG, RP11-73E6.2, TADA1, CALCB, ANKRD34C, MBD3L3, OTOGL, IGKV1-9, ZRSR2P1, ZSCAN21, EHD3, RP11-95J11.1, AMY2A, CLDN16, PCDHB13, PIWIL2, TOGARAM1, TEX12, RP11-175P19.2, DND1P1, NT5M, UCP3, ST13P5, MAGEB10, AGBL3

Transcription factor: ZNF134 (zinc finger protein 134)
